# PD092224

Organism: Homo sapiens
Source: Probes & Drugs

Targets (5):
- ADRA1A (adrenoceptor alpha 1A): cellular pActivity 8.86
- DRD2 (dopamine receptor D2): cellular pActivity 8.3
- HTR1A (5-hydroxytryptamine receptor 1A): biochemical pActivity 8.1
- HTR2A (5-hydroxytryptamine receptor 2A): cellular pActivity 9.26
- KCNH2 (potassium voltage-gated channel subfamily H member 2): cellular pActivity 7.46
